# acylglycerol biosynthetic process

Organism: Homo sapiens
Source: Harmonizome dataset GO Biological Process Annotations 2025
Set type: biological process
Association: gene-biological process associations from curated gene annotations
Measurement: association by literature curation

The chemical reactions and pathways resulting in the formation of acylglycerol, any mono-, di- or triester of glycerol with (one or more) fatty acids. (Gene Ontology, GO_0046463)

Genes (23):
- AGMO (alkylglycerol monooxygenase)
- AWAT2 (acyl-CoA wax alcohol acyltransferase 2)
- DGAT1 (diacylglycerol O-acyltransferase 1)
- DGAT2 (diacylglycerol O-acyltransferase 2)
- DGAT2L6 (diacylglycerol O-acyltransferase 2 like 6)
- GK (glycerol kinase)
- GPAM (glycerol-3-phosphate acyltransferase, mitochondrial)
- GPAT2 (glycerol-3-phosphate acyltransferase 2, mitochondrial)
- GPAT3 (glycerol-3-phosphate acyltransferase 3)
- GPAT4 (glycerol-3-phosphate acyltransferase 4)
- LPGAT1 (lysophosphatidylglycerol acyltransferase 1)
- LPIN1 (lipin 1)
- LPIN2 (lipin 2)
- LPIN3 (lipin 3)
- MOGAT1 (monoacylglycerol O-acyltransferase 1)
- MOGAT2 (monoacylglycerol O-acyltransferase 2)
- MOGAT3 (monoacylglycerol O-acyltransferase 3)
- PLA2G15 (phospholipase A2 group XV)
- PLA2G4A (phospholipase A2 group IVA)
- PLCE1 (phospholipase C epsilon 1)
- PNPLA2 (patatin like domain 2, triacylglycerol lipase)
- PNPLA3 (patatin like domain 3, 1-acylglycerol-3-phosphate O-acyltransferase)
- TMEM68 (transmembrane protein 68)

Link: http://amigo.geneontology.org/amigo/term/GO:0046463
